GO term: mRNA base-pairing post-transcriptional repressor activity
Species: Sus scrofa
Database: Gene Ontology annotations
Description: A post-transcriptional repressor activity that acts by base-pairing with an mRNA to prevent gene expression. The binding can result in targeting the mRNA for degradation or interfering with mRNA translation resulting in post-transcriptional gene silencing.
Identifier: GO:1903231
Synonyms: mRNA base-pairing posttranscriptional repressor activity; mRNA binding involved in post-transcriptional gene silencing; mRNA binding involved in quelling
Parent terms: is a sequence-specific mRNA binding
Aspect: molecular function
Evidence codes: IMP mutant phenotype

Genes annotated directly (1):
- MIR181A-1 (microRNA mir-181a-1): enables, IMP (has input TNF) PMID:24098322
